Regulator: Zfp191 (zinc finger protein 24)
Species: Mus musculus
Database: RegNetwork

Targets (2):
Sox2, Zfp446
